Organism: Homo sapiens
Source: Harmonizome dataset Pathway Commons Protein-Protein Interactions
Set type: interacting protein
Association: protein-protein associations from low-throughput or high-throughput protein-protein interaction data
Measurement: association by data aggregation

Genes (8):
LATS2, UBC, GFI1B, NDN, RNF183, UBD, XRCC4, ACAP1

Set: IFFO1
intermediate filament family orphan 1. This gene is a member of the intermediate filament family. Intermediate filaments are proteins which are primordial components of the cytoskeleton and nuclear envelope. The proteins encoded by the members of this gene family are evolutionarily and structurally related but have limited sequence homology, with the exception of the central rod domain. Multiple alternatively spliced transcript variants encoding different isoforms have been found for this gene. [provided by RefSeq, Jul 2010] (NCBI Entrez Gene Database, 25900)
Link: http://www.ncbi.nlm.nih.gov/gene/25900
